GO term: isocitrate metabolic process
Species: Nakaseomyces glabratus CBS 138
Database: Gene Ontology annotations
Description: The chemical reactions and pathways involving isocitrate, the anion of isocitric acid, 1-hydroxy-1,2,3-propanetricarboxylic acid. Isocitrate is an important intermediate in the TCA cycle and the glycoxylate cycle.
Identifier: GO:0006102
Synonyms: isocitrate metabolism
Parent terms: is a tricarboxylic acid metabolic process; is a secondary alcohol metabolic process
Aspect: biological process
Evidence codes: IEA electronic annotation

Genes annotated directly (3):
- IDP1 (isocitrate dehydrogenase (NADP(+)) IDP1): acts upstream of or within, IEA
- CAGL0H03663g: acts upstream of or within, IEA
- IDH1 (isocitrate dehydrogenase (NAD(+)) IDH1): acts upstream of or within, IEA
